Organism: Homo sapiens
Source: Enrichr library GeDiPNet 2023
Set type: genes associated with a disease
Resource: http://gedipnet.bicnirrh.res.in/

Genes (9):
- CHD7 (chromodomain helicase DNA binding protein 7)
- FGFR1 (fibroblast growth factor receptor 1)
- FSHB (follicle stimulating hormone subunit beta)
- GLI3 (GLI family zinc finger 3)
- KISS1R (KISS1 receptor)
- LHX3 (LIM homeobox 3)
- PCSK1 (proprotein convertase subtilisin/kexin type 1)
- POMC (proopiomelanocortin)
- SEMA3E (semaphorin 3E)

Gene set: Gonadotropin Deficiency
